GPBP1L1 (GC-rich promoter binding protein 1 like 1)
Homo sapiens, ChEA3 tissue library, all tissues

Content: genes co-expressed with the factor in samples of this tissue

Co-expressed genes (300):
CNOT1, SP1, PTBP3, CD2AP, DDX17, TRIP12, TRAPPC10, EIF4B, KDM3B, DDI2, WDR26, RNF169, ATP11B, PPP4R3A, PBX2, RCOR1, F11R, STRN, TCF20, TM9SF3, KHNYN, ZC3H11A, STK24, NUFIP2, UBR4,
NUP153, USP24, SLK, UBR5, UBP1, RPS6KA3, ETF1, PICALM, ESYT2, KDM7A, PABPC1, SCAF8, GNA13, GLYR1, XPO1, RCC2, ZFP91, KDM2A, ACTR2, PPP1R15B, TPT1, AHCTF1, PARP4, FAM120A, TAB2,
MED13L, LRPPRC, SP3, WAPL, ARL5A, ARFGEF1, SMG1, DIAPH1, TEP1, OSBP, RBM27, RP11-488L18.4, MAPK14, ZDHHC20, KLF13, OGT, ACIN1, MED13, PI4K2B, ARFGEF2, WNK1, PDCD6IP, ISY1-RAB43, BAZ2A, BMP2K,
STAT5B, FBXL3, EPCAM, USO1, TAF4B, ECPAS, NR2C2, NSD1, PDS5A, NCOA4, CAB39, EFCAB14, RANBP2, ADAR, CMPK1, IPO7, PPTC7, SLC71A2, MBNL1, TRANK1, PPP2R5A, ZBTB7B, SMAD4, MCL1, NUP98,
DNM2, DCAF8, SPOPL, USP7, TGOLN2, NUP205, RAD23B, SLC6A6, TRIM25, BLTP2, NAA50, ZDHHC5, DOCK11, ERBIN, SUZ12, TDP2, NOP9, AFF1, PCNX1, PTP4A2, UHMK1, ZNF592, SRRM2, LRBA, CD46,
HECTD1, MBOAT1, CTDSP2, CBL, RALGAPB, MEX3C, PANK3, SPCS3, HNRNPA3, PLS1, STT3B, HUWE1, KCNK5, MDN1, SPG11, HIPK1, ELF4, SMG7, ACTR3, DSG2, PPP1CC, IGF2R, FAM8A1, PIK3CB, STAT6,
MTOR, ANO6, MLEC, LYN, XPO7, ELK4, BIRC6, CEP350, ILRUN, HNRNPF, PLCB3, RPS6KA1, EHBP1L1, ERAP1, GSPT1, USP12, RPL23AP42, TNKS2, DIDO1, FXR1, RREB1, DDX42, ICE1, HNRNPU, MAPK1,
SLC12A6, KLF5, DOCK2, MAP3K1, MYO5B, CLINT1, ASXL2, RMND5A, EMB, HDGF, OXSR1, GPR160, HSD17B11, NET1, AP1G1, CPSF7, CMTR1, LMAN1, CTNND1, OTUD4, UBTF, UBE3C, ANXA11, SF3B1, KDM5C,
ESRP1, MTPN, ZNF217, NCKAP1L, RASSF3, EPB41, PRKAA1, BACH1, HDAC1, PIKFYVE, ACSL5, RPL12, CRYBG1, BTNL8, IPMK, YOD1, STK4, GSR, ATP2A3, DOCK8, SMCHD1, ITPRID2, AGFG1, MARF1, YPEL2,
HNRNPL, PIM1, SFPQ, VWA8, RESF1, HEATR1, ARAP1, RBL2, LMNB1, PSME4, SMCR8, PTPRC, NBEAL2, HIPK3, GTPBP2, TOPBP1, RAD21, GPATCH8, RBM12, RIC1, ANAPC1, UGGT1, ITSN2, URI1, MED1,
VPS13D, ARHGEF2, ZNF664, SERBP1, TMEM164, SOS2, DYRK1A, CYLD, POF1B, PABPC4, RYK, FOXO4, MCM3AP, TAF1, MIB1, YBX1, PIK3CG, ALDH1A2, EIF3A, MKNK2, EP300, IQGAP1, NUP210, UTRN, JMJD1C,
PTAR1, RNF213, PLEKHF2, TRAPPC8, CAST, PRR15L, ATXN1L, XPOT, ARHGAP19, ARHGEF5, CSDE1, IKZF1, IL13RA1, AHSA2P, ACBD3, CUL4A, KDM1A, MBD2, ENTPD5, ANKHD1-EIF4EBP3, STK26, XK, PRKDC, CYTH1, TMBIM1
